# Acrocapitofemoral dysplasia ORPHA:63446

Organism: Homo sapiens
Source: Enrichr library Orphanet Augmented 2021
Set type: genes associated with a disease
Resource: http://www.orphadata.org/

Genes (101):
- A1CF (APOBEC1 complementation factor)
- AC009014
- ACE2 (angiotensin converting enzyme 2)
- ADGRG7 (adhesion G protein-coupled receptor G7)
- ADH1C (alcohol dehydrogenase 1C (class I), gamma polypeptide)
- AGR3 (anterior gradient 3, protein disulphide isomerase family member)
- AKR7A3 (aldo-keto reductase family 7 member A3)
- ALDOB (aldolase, fructose-bisphosphate B)
- ALPI (alkaline phosphatase, intestinal)
- AMN (amnion associated transmembrane protein)
- APOA4 (apolipoprotein A4)
- APOBEC1 (apolipoprotein B mRNA editing enzyme catalytic subunit 1)
- ARL14 (ARF like GTPase 14)
- ATOH1 (atonal bHLH transcription factor 1)
- BAIAP2L2 (BAR/IMD domain containing adaptor protein 2 like 2)
- BNIP5 (BCL2 interacting protein 5)
- C3orf85 (chromosome 3 open reading frame 85)
- CDH17 (cadherin 17)
- CDHR2 (cadherin related family member 2)
- CDHR5 (cadherin related family member 5)
- CDX1 (caudal type homeobox 1)
- CDX2 (caudal type homeobox 2)
- CEACAM7 (CEA cell adhesion molecule 7)
- CLCA1 (chloride channel accessory 1)
- CLDN2 (claudin 2)
- CLDN3 (claudin 3)
- CLRN3 (clarin 3)
- CREB3L3 (cAMP responsive element binding protein 3 like 3)
- CYP2C18 (cytochrome P450 family 2 subfamily C member 18)
- DDC (dopa decarboxylase)
- DPEP1 (dipeptidase 1)
- EFNA2 (ephrin A2)
- ENTPD8 (ectonucleoside triphosphate diphosphohydrolase 8)
- EPS8L3 (EPS8 signaling adaptor L3)
- FABP1 (fatty acid binding protein 1)
- FAM3D (FAM3 metabolism regulating signaling molecule D)
- FOXA2 (forkhead box A2)
- FOXA3 (forkhead box A3)
- GJB1 (gap junction protein beta 1)
- GSTA1 (glutathione S-transferase alpha 1)
- GUCA2A (guanylate cyclase activator 2A)
- GUCA2B (guanylate cyclase activator 2B)
- HMGCS2 (3-hydroxy-3-methylglutaryl-CoA synthase 2)
- HNF1A (HNF1 homeobox A)
- HNF1B (HNF1 homeobox B)
- HNF4A (hepatocyte nuclear factor 4 alpha)
- HNF4G (hepatocyte nuclear factor 4 gamma)
- IHH (Indian hedgehog signaling molecule)
- IL22RA1 (interleukin 22 receptor subunit alpha 1)
- ISX (intestine specific homeobox)
- KIF12 (kinesin family member 12)
- KRT20 (keratin 20)
- LGALS4 (galectin 4)
- LRRC31 (leucine rich repeat containing 31)
- MEP1A (meprin A subunit alpha)
- MOGAT2 (monoacylglycerol O-acyltransferase 2)
- MS4A8 (membrane spanning 4-domains A8)
- MUC13 (mucin 13, cell surface associated)
- MUC17 (mucin 17, cell surface associated)
- MUC2 (mucin 2, oligomeric mucus/gel-forming)
- MYO1A (myosin IA)
- NAT2 (N-acetyltransferase 2)
- NHERF4 (NHERF family PDZ scaffold protein 4)
- NR0B2 (nuclear receptor subfamily 0 group B member 2)
- NR1H4 (nuclear receptor subfamily 1 group H member 4)
- NR1I2 (nuclear receptor subfamily 1 group I member 2)
- OTC (ornithine transcarbamylase)
- PHGR1 (proline, histidine and glycine rich 1)
- PLA2G12B (phospholipase A2 group XIIB)
- PPP1R14D (protein phosphatase 1 regulatory inhibitor subunit 14D)
- PRAP1 (proline rich acidic protein 1)
- PRR15L (proline rich 15 like)
- REG4 (regenerating family member 4)
- RETNLB (resistin like beta)
- RNF186 (ring finger protein 186)
- SEMA4G (semaphorin 4G)
- SGK2 (serum/glucocorticoid regulated kinase 2)
- SI (sucrase-isomaltase)
- SLC13A2 (solute carrier family 13 member 2)
- SLC17A4 (solute carrier family 17 member 4)
- SLC26A3 (solute carrier family 26 member 3)
- SLC39A5 (solute carrier family 39 member 5)
- SLC44A4 (solute carrier family 44 member 4)
- SLC51B (SLC51 subunit beta)
- SPINK1 (serine peptidase inhibitor Kazal type 1)
- TFF3 (trefoil factor 3)
- TINAG (tubulointerstitial nephritis antigen)
- TM4SF4 (transmembrane 4 L six family member 4)
- TM4SF5 (transmembrane 4 L six family member 5)
- TMEM238L (transmembrane protein 238 like)
- TMEM82 (transmembrane protein 82)
- TMIGD1 (transmembrane and immunoglobulin domain containing 1)
- TMPRSS2 (transmembrane serine protease 2)
- TRIM15 (tripartite motif containing 15)
- TRIM31 (tripartite motif containing 31)
- TSPAN8 (tetraspanin 8)
- UGT1A10 (UDP glucuronosyltransferase family 1 member A10)
- UGT2A3 (UDP glucuronosyltransferase family 2 member A3)
- URAD (ureidoimidazoline (2-oxo-4-hydroxy-4-carboxy-5-) decarboxylase)
- USH1C (USH1 protein network component harmonin)
- VIL1 (villin 1)
